# HOXB13 (homeobox B13)

Organism: Homo sapiens
Source: ChEA3 tissue library, other lower GI
Content: genes co-expressed with the factor in samples of this tissue

Co-expressed genes (300):
RP4-539M6.19, HMGN2P25, DUXAP7, AMZ2P2, RP4-595K12.2, MARK2P10, RP11-318K12.1, IMP3P2, XRCC6P3, RP1-95L4.3, RP11-325E14.2, RP13-580B18.2, RP11-261C10.8, CCNB1IP1P1, COX5BP2, RPL36AP13, NPM1P22, VDAC1P7, CDC20B, RP4-562J12.1, ZNF355P, RPEP3, RP4-814D15.2, RP11-66N5.2, RSKR,
HOXB4, RP11-71H17.1, KRTAP4-16, SNRPCP11, MYL6BP1, GOLGA8R, ATP5F1CP1, RP11-57C19.6, HLA-V, TSSC2, AC156455.2, HBQ1, HNRNPA1P55, DCAF4L2, DYNC2I1, MTHFD2L, RNF125, PDP2, ZNF101, ZBTB8B, PDE10A, KRT18P43, RP11-252A24.2, TRIM58, RASGEF1B,
CADM1, ZNF716, FAM221A, UNC79, GATAD1, AC093642.5, HGFAC, KIF27, ZNF80, FAM174B, MNAT1, AC090945.1, MDM2, RP11-392E22.9, ZNF605, SIGLEC8, ATP6V0D2, MAGI1, CFAP92, MMP24OS, SLC71A3P, PRRG3, RP11-48B14.1, MFSD2A, DNAI4,
ANKRD20A3P, SUGT1P2, UBE2Q2P2, KIR3DX1, RP5-994D16.11, GTF2H2C, DTNB, PPP5D1P, ZSWIM9, IFT54, ACTP1, AS3MT, LEMD1, USHBP1, ANKRD18A, SLC25A51, SCNN1B, NME7, SRGAP3, RPSAP75, FBXL2, TVP23C, PLA1A, MECOM, ZNF321P,
PLIN5, PRSS44P, ZNF583, DNAL1, YIPF4, MSX1, B3GALT1, BBS5, ZNF713, CPM, TM4SF19, ZBED10P, EFCAB11, RP11-531F16.3, AC000095.12, WDR93, TMEM116, ZNF774, MACROD2, DNAAF4, CCDC191, RP11-123C21.2, SCRT1, NPIPB11, ZSCAN5DP,
SYNE4, WFDC2, KSR2, CD300E, RP11-381O7.3, SAMD7, PRR36, PEX5L, PCED1B, MYPN, TLK2P1, MCF2L2, KNOP1P2, LIN28B, ARHGEF39, RRN3P3, KLK11, KIF6, SPN, ACTL10, TRIM72, ZNF273, INCA1, CTD-2267D19.4, CCL22,
F2RL3, PCDHB1, ACOT6, CDK12, NSRP1P1, DCDC1, RP11-62H7.2, NANOS1, GRIP2, FANCD2OS, CEP76, ARHGEF15, LRG1, C2orf68, PRPF38B, DMAC2L, DNAJC5G, NPFFR1, ACKR2, PAK5, CWF19L1, GIGYF2, RP1-34B20.21, FAM110D, FOXA2,
TMEM231, SLC22A25, IQCH, LBHD1, RP11-451G4.2, CARD14, FSD2, RPL12P21, H2BC15, ZNF969P, ZNF383, APOBEC3A, C2orf92, NYAP2, PSMC1P12, TMEM161B, RASGRP3, ARHGAP8, NPAS3, RPLP0P2, AC010646.3, CCDC180, ZNF345, SGO2, DLEC1,
RP11-701H24.9, TNFRSF9, TLR7, RP11-483K5.2, ZNF567, ALKAL2, ANKRD45, ABHD11, PNPT1, TMEM156, CFAP221, PPP1R35, NCALD, SLC27A5, ZC3H6, RPL29P11, PROC, HOXB7, FDPSP4, ABRA, MON1B, SLC9A7, GCNA, RSPH10B, TNFRSF10A,
ZNF302, PPP1R13B, DACT2, HMGB1P39, DIAPH3, LRRIQ1, ANKRD26, TCAM1P, KDM2B, ATAD5, CHRNA1, TEC, TBCCD1, PGBD4, EFCAB12, CCDC24, ZNF19, SAXO2, NUBPL, TPTE2P5, AZU1, GGCX, DNAJC28, TSTD3P, DMKN,
GRM6, ZNF138, CHST6, EMC3-AS1, AC013444.1, SYT12, HMGB1P31, SVIP, PDXDC2P, MT-ND3, GNB5, PROM2, TMEM192, SPDYE5, MMD2, AP1S3, ZNF200, LILRA4, GPAA1P2, C12orf60, SKA1, CLMN, LCTL, AKAP17BP, CD33,
H2BC26, ZC3H13, FBXO48, KLHL6, SPDEF, FBXL13, CTRC, SRRM4, RP11-680E19.1, CTD-3088G3.8, PHKG2, SAG, HES1, MEFV, ST13P2, RP11-124D2.7, CD300LG, SLC2A4, MRLN, OFD1, CCDC175, USP49, KCNJ5, ZNF250, ANKS3
